# NONHSAG034566

Organism: Homo sapiens
Source: miEAA, NPInter mature

microRNAs (3):
hsa-miR-185-3p, hsa-miR-4644, hsa-miR-4306
